# MP_DECREASED_MAST_CELL_NUMBER

Organism: Mus musculus
Source: MSigDB 2026.2.Mm, Mammalian Phenotype Ontology

fewer than expected number of the cells that are found in almost all tissues, containing numerous basophilic granules and capable of releasing large amounts of histamine and heparin upon activation

Members (17):
- C3 (complement component 3)
- Ccr1 (C-C motif chemokine receptor 1)
- Cd44 (CD44 antigen)
- Cpa3 (carboxypeptidase A3, mast cell)
- Gab2 (growth factor receptor bound protein 2-associated protein 2)
- Hdc (histidine decarboxylase)
- Itgb7 (integrin beta 7)
- Kit (Kit proto-oncogene receptor tyrosine kinase)
- Kitl (kit ligand)
- Map3k14 (mitogen-activated protein kinase kinase kinase 14)
- Mitf (melanogenesis associated transcription factor)
- Ndst2 (N-deacetylase/N-sulfotransferase (heparan glucosaminyl) 2)
- Nfatc2ip (nuclear factor of activated T cells, cytoplasmic, calcineurin dependent 2 interacting protein)
- Sele (selectin, endothelial cell)
- Selp (selectin, platelet)
- Srgn (serglycin)
- Stat5a (signal transducer and activator of transcription 5A)

Exact source: MP:0000336
